Curated Gene Ontology annotations of one organism
Evidence codes: IDA direct assay

RNA nuclease activity (molecular function, GO:0004540)
- P84784 (Ribonuclease): enables, IDA PMID:15474506

tRNA-specific ribonuclease activity (molecular function, GO:0004549)
- P84784: enables, IDA PMID:15474506

Organism: Thelephora ganbajun
